Gene list: snoRNA binding (GO:0030515)
Species: Saccharomyces cerevisiae
Database: YeastEnrichr library GO Molecular Function 2018
Set type: genes annotated to a Gene Ontology molecular function

Genes (28):
BMS1, BUD21, CDC4, DIP2, ENP1, GAR1, HCA4, IMP3, IMP4, NAN1, NHP2, NOP10, NOP14, NOP56, NOP58, NOP6, PWP2, RRP5, RRP9, SNU13, TSR1, UTP10, UTP13, UTP15, UTP25,
UTP6, UTP8, UTP9
